microRNA set: cellular response to lipid
Species: Mus musculus
Database: miEAA, miRPathDB GO Biological process mature

microRNAs (12):
mmu-miR-135a-5p, mmu-miR-1a-3p, mmu-miR-463-3p, mmu-miR-677-5p, mmu-miR-206-3p, mmu-miR-151-3p, mmu-miR-582-5p, mmu-miR-135b-5p, mmu-miR-532-5p, mmu-miR-503-5p, mmu-miR-23b-3p, mmu-miR-378b
